# coverage

Organism: Homo sapiens
Source: Harmonizome dataset GeneRIF Biological Term Annotations
Set type: biological term
Association: gene-biological term associations from literature-supported statements describing functions of genes
Measurement: association by literature curation

Genes (14):
- GRK2 (G protein-coupled receptor kinase 2)
- NR3C1 (nuclear receptor subfamily 3 group C member 1)
- OTC (ornithine transcarbamylase)
- TFF3 (trefoil factor 3)
- EGF (epidermal growth factor)
- NME1 (NME/NM23 nucleoside diphosphate kinase 1)
- CHRM2 (cholinergic receptor muscarinic 2)
- CREBBP (CREB binding lysine acetyltransferase)
- SNCA (synuclein alpha)
- RS1 (retinoschisin 1)
- CYP2D6 (cytochrome P450 family 2 subfamily D member 6 (gene/pseudogene))
- EP300 (EP300 lysine acetyltransferase)
- LAMC1 (laminin subunit gamma 1)
- PDGFB (platelet derived growth factor subunit B)
